# regulation of GTPase activity

Organism: Candida dubliniensis CD36
Source: Gene Ontology annotations
Aspect: biological process
Evidence codes: IEA electronic annotation

Any process that modulates the rate of GTP hydrolysis by a GTPase.

Genes annotated directly: acts upstream of or within, IEA (4):
BUD2, IQG1, IRA2, TRS33

Further genes annotated to more specific terms (3):
- BEM2 (Bem2p)
- TSC2 (Tsc2p)
- GYP8 (Gyp8p)

Identifier: GO:0043087
Parent terms: is a regulation of hydrolase activity
Child terms with annotated genes: positive regulation of GTPase activity (3)
